Organism: Homo sapiens
Source: Enrichr library Rummagene kinases
Set type: gene sets mined from supplementary tables of open-access papers
Resource: https://rummagene.com/

Genes (18):
- IKBIP (IKBKB interacting protein)
- CFLAR (CASP8 and FADD like apoptosis regulator)
- CYCS (cytochrome c, somatic)
- BIRC3 (baculoviral IAP repeat containing 3)
- CASP5 (caspase 5)
- CFDP1 (chromatin remodeling protein CFDP1)
- BCLAF1 (BCL2 associated transcription factor 1)
- CASP4 (caspase 4)
- CIDEC (cell death inducing DFFA like effector c)
- DPF2 (double PHD fingers 2)
- BNIP3 (BCL2 interacting protein 3)
- MAPK8 (mitogen-activated protein kinase 8)
- MAPK8IP2 (mitogen-activated protein kinase 8 interacting protein 2)
- TNFRSF19 (TNF receptor superfamily member 19)
- EDAR (ectodysplasin A receptor)
- DDX20 (DEAD-box helicase 20)
- NLRP1 (NLR family pyrin domain containing 1)
- BAG3 (BAG cochaperone 3)

Set: PMC4311429-13046 2014 Article 118.pdf-5-CHEK2 CHEK2
Study: PMC4311429
